Organism: Homo sapiens
Source: Human Phenotype Ontology gene annotations

Genes with this phenotype in their diseases (1):
- NEK1 (NIMA related kinase 1): Orofaciodigital syndrome type 2 (ORPHA:2751, occasional); short-rib thoracic dysplasia 6 with or without polydactyly (OMIM:263520)

Phenotype: Polysyndactyly of hallux
Combined syndactyly and polydactyly of the great toe.
Identifier: HP:0005873
Synonyms: Polysyndactyly of big toe; Polysyndactyly of great toe
Parent terms: is a Preaxial foot polydactyly
